Organism: Macaca mulatta
Source: Gene Ontology annotations
Aspect: molecular function
Further genes annotated only to more specific terms: 4114
Evidence codes: IBA biological aspect of ancestor; IEA electronic annotation

Genes annotated directly (1):
- AFP (alpha fetoprotein): enables, IBA

Genes annotated directly: enables, IEA (19):
- A0A5F7ZAK2
- DCAF15 (DDB1 and CUL4 associated factor 15)
- IBSP (integrin binding sialoprotein)
- LCN1 (lipocalin 1)
- LCN10 (lipocalin 10)
- LCN12 (lipocalin 12)
- LCN15 (lipocalin 15)
- LCN2 (lipocalin 2)
- LCN6 (lipocalin 6)
- LCN8 (lipocalin 8)
- LCN9 (lipocalin 9)
- LOC106993568 (lipocalin 1-like)
- LOX (lysyl oxidase)
- METTL17 (methyltransferase like 17)
- OSBP (oxysterol binding protein)
- PAEP (progestagen associated endometrial protein)
- PTGDS (prostaglandin D2 synthase)
- SHMT1 (serine hydroxymethyltransferase 1)
- YARS1 (tyrosyl-tRNA synthetase 1)

GO term: small molecule binding
Binding to a small molecule, any low molecular weight, monomeric, non-encoded molecule.
Identifier: GO:0036094
Parent terms: is a binding
Child terms with annotated genes: selenium binding (3); oxygen binding (14); vitamin binding (113); ion binding (3942); organic acid binding (151); alcohol binding (67); hydroxyapatite binding (2); monosaccharide binding (62); quinone binding (14); quaternary ammonium group binding (35); metal cluster binding (56); nitric oxide binding (1); heterocyclic compound binding (1898); tetrahydrofolyl-poly(glutamate) polymer binding (1)
